Organism: Homo sapiens
Source: Probes & Drugs

Targets (4):
- HSP90AA1 (heat shock protein 90 alpha family class A member 1): inhibitor; biochemical pActivity 7.2; cellular pActivity 7.66; drug target
- HSP90AB1 (heat shock protein 90 alpha family class B member 1): inhibitor; biochemical pActivity 7.2; cellular pActivity 7.66; drug target
- HSP90B1 (heat shock protein 90 beta family member 1): biochemical pActivity 6.92
- PDGFRA (platelet derived growth factor receptor alpha): cellular pActivity 7.21

Compound: RETASPIMYCIN
